protein folding in endoplasmic reticulum
Nakaseomyces glabratus CBS 138, Gene Ontology annotations

A protein folding process that takes place in the endoplasmic reticulum (ER). Secreted, plasma membrane and organelle proteins are folded in the ER, assisted by chaperones and foldases (protein disulphide isomerases), and additional factors required for optimal folding (ATP, Ca2+ and an oxidizing environment to allow disulfide bond formation).

Identifier: GO:0034975
Synonyms: oxidative protein folding; protein folding in ER
Parent terms: is a protein folding
Aspect: biological process
Evidence codes: IEA electronic annotation

Genes annotated directly (1):
- CAGL0H06919g: acts upstream of or within, IEA
